Organism: Homo sapiens
Source: ChEA3 tissue library, all tissues
Content: genes co-expressed with the factor in samples of this tissue

Co-expressed genes (300):
ZNF530, RANP4, DPYD, ZNF440, ZNF606, ROBO2, SNRPGP9, ZNF879, QRFP, ANK2, RP11-153M3.1, MN1, KLF3, DPY19L3, ZNF772, SNRK, CADM2, RPL18P10, RP11-173A8.2, PPFIA2, DOCK1, CCDC88A, PLXNA4, NKAIN2, ZNF84,
ZNF214, KCNQ3, MLLT11, EEF1A1P32, ZNF473, VN1R83P, ZFP62, RP11-747H12.5, AC213203.1, TSPAN5, DNAAF2, ZSCAN2, RPL31P58, RNF139, DCX, RAB28P5, TUBA1A, ADD2, ZNF486, ZBTB17, PPP1R1C, RP11-545E8.1, FCHO2, PGM2L1, CEP170,
ATL1, PLCB1, DNAH10OS, FRMPD4, ZNF292, RP4-614C10.1, ZNF665, CSRNP3, INA, NUP54, BRPF1, SUDS3P1, CCSAP, KIF3A, SEMA6D, DCAF5, RP11-393I2.2, AMER2, MRPS31P2, GDAP1, KRASP1, GGT2P, RUNDC3B, KHDRBS3, ZNF815P,
POLR1B, SLA, MYT1L, RTN1, TMEM167A, ELAVL3, DLC1, PRICKLE2, ARMH4, GRIN2B, MAP1B, CRMP1, CUX2, FAXC, ERC2, POLR3DP1, SERP2, NEUROG3, KALRN, KLHL1, CTC-498M16.3, ALKBH6, RP13-1056D16.2, TAF2, RP11-172F4.2,
RP5-1053E7.3, CTNNA2, PAFAH1B1, MACROD2, KCNH5, REEP1, TENM4, NEK1, KIDINS220, AFTPH, ISLR2, LRP8, MAP2, RUNX1T1, NCAM1, SLC17A6, RP4-607J2.1, GFY, ZFP91, DPYSL5, ARPP21, KIF3C, OR4F3, RND3, MSANTD3-TMEFF1,
TOX3, RBM6, SYT4, ZNF135, RP11-382J24.2, NRXN1, NSG2, RP11-56B16.1, ELAVL4, TMPRSS11GP, NSG1, POU3F3, LASP1NB, NOLC1, MEF2C, EN2, STMN1, ANKRD36, RP11-87O11.1, DPYSL2, THAP12P9, FAM231D, ASIC2, STMN2, KLC1,
KLF7, RP11-76E16.2, ZC2HC1A, CACNA2D1, RP11-631M21.7, SORCS3, GDAP1L1, TMEM212, APLF, ZNF663P, HNRNPDL, ELAVL2, LRRIQ4, MROH9, REM2, SLITRK3, SERTAD4, ARHGAP21, CEP192, ZNF343, IL17D, SHC3, LRCH2, R3HDM1, PAFAH1B3,
WDR17, ONECUT2, PGAP4, AUTS2, DISP2, C1orf216, TULP3, CTXN2, ATXN1, SUCO, MAB21L1, ARMH1, ZFHX4, TUBB2B, B4GALNT1, ST8SIA2, GNG3, NTNG2, GLRA2, FAM53A, ZMIZ1, HUNK, SESN3, BASP1, DCAF13P1,
NEXMIF, LHX9, EBF1, FHIP2A, OR6E1P, CELF5, NETO2, ATP2B3, NLGN3, KCNC2, CTD-2014N11.1, TBP, CELF4, NTM, WDR47, CNOT7, ADRA2A, ECEL1P1, CDC42EP3, CARD9, SYT16, CAMK4, ADAM23, PRMT2, SGIP1,
RP1-27O5.3, HNRNPA1P5, TSSC4, KIAA1549, TMEM108, GRIA2, ST8SIA1, SCN3A, PPP2R2B, TNKS, GAP43, CHL1, UTY, BCL7A, UBXN2A, HNRNPA1P76, SHD, KDM5B, ZNF286B, SLC30A7, RP3-415N12.1, ATCAY, AKT3, LRRC4, NREP,
SEPTIN3, SYT1, ARL9, C3orf70, TERF2IP, THSD7A, DUSP12, ANK3, CASP8AP2, RBFOX2, GPR137C, PKIA, PGAP1, METAP1D, ENO4, RP4-559A3.7, CDK5R1, SCN2A, NSD3, AOX2P, GAB2, DOK6, DYRK1A, STMN4, INSL6,
ZBTB18, RPL35AP32, MYT1, SLC38A11, PCDHB14, TREH, DPY19L2P2, ANKRD36C, NOL4L, RP11-687F6.4, FANCG, SNAPC3, PID1, CELF3, PAK3, JAKMIP2, TRIM27, STX12, KIF5C, LRRN3, TMPRSS11CP, SUMO2P20, BTBD8, ZNF782, AC098831.4

Transcription factor: ZNF804A (zinc finger protein 804A)
